Disease: Brain Concussion
Species: Homo sapiens
Database: Rat Genome Database disease ontology annotations
Description: A nonspecific term used to describe transient alterations or loss of consciousness following closed head injuries. The duration of UNCONSCIOUSNESS generally lasts a few seconds, but may persist for several hours. Concussions may be classified as mild, intermediate, and severe. Prolonged periods of unconsciousness (often defined as greater than 6 hours in duration) may be referred to as post-traumatic coma (COMA, POST-HEAD INJURY). (From Rowland, Merritt's Textbook of Neurology, 9th ed, p418)
Identifier: DOID:9008967
Synonyms: Brain Concussions; Cerebral Concussion; Cerebral Concussions; Commotio Cerebri; Intermediate Concussion; Mild Concussion
Parent terms: is a traumatic brain injury; is a Closed Head Injuries
Evidence codes: ISO sequence orthology

Genes annotated directly (7):
- DRD2 (dopamine receptor D2): ISO PMID:26448536
- DRD3 (dopamine receptor D3): ISO PMID:26448536
- DRD4 (dopamine receptor D4): ISO PMID:26448536
- IL6 (interleukin 6): treatment, ISO PMID:27113205
- PTGER2 (prostaglandin E receptor 2): treatment, ISO PMID:29792868
- PTGS1 (prostaglandin-endoperoxide synthase 1): treatment, ISO PMID:29792868
- PTGS2 (prostaglandin-endoperoxide synthase 2): treatment, ISO PMID:29792868
